Therapeutic Target Database, clinical trial target

Drugs by highest clinical status
Phase 2: ALV-003 (modulator); ONO-1603 (modulator); BAICALEIN (inhibitor)
Phase 1: S-17092-1 (inhibitor)
Discontinued in Phase 2: JTP-4819 (modulator)
Discontinued in Phase 1: Z-321 (modulator)
Terminated: BAICALIN (inhibitor); Y-29794 (inhibitor)
Investigative: Monothioglycerol (inhibitor); Z-Pro-Prolinal (inhibitor); 1-Hydroxy-1-Thio-Glycerol (inhibitor); ARI-3531 (inhibitor); Double Oxidized Cysteine (inhibitor)

Function: Cleaves peptide bonds on the C-terminal side of prolyl residues within peptides that are up to approximately 30 amino acids long.
EC number: EC 3.4.21.26
Class: Peptidase
Synonyms: Post-proline cleaving enzyme; PREP; PE
Gene: PREP
Target: Prolyl endopeptidase (PREP)
